GO term: regulation of modification of postsynaptic structure
Species: Rattus norvegicus
Database: Gene Ontology annotations
Description: Any process that modulates the frequency, rate or extent of modification of postsynaptic structure.
Identifier: GO:0099159
Synonyms: regulation of postsynapse remodelling
Parent terms: is a regulation of modification of synaptic structure
Regulates: regulates modification of postsynaptic structure
Child terms with annotated genes: regulation of modification of postsynaptic actin cytoskeleton (15)
Aspect: biological process
Evidence codes: EXP inferred from experiment; IDA direct assay; IEA electronic annotation; IMP mutant phenotype; ISO sequence orthology

Genes annotated directly (14):
- Gsk3b (glycogen synthase kinase 3 beta): involved in, IDA (occurs in Schaffer collateral - CA1 synapse) PMID:23864697; IDA (occurs in glutamatergic synapse; occurs in hippocampal formation) PMID:23864697; IMP (occurs in Schaffer collateral - CA1 synapse) PMID:23864697; IMP (occurs in glutamatergic synapse; occurs in hippocampal formation) PMID:23864697
- Myo5b (myosin Vb): involved in, IDA (occurs in glutamatergic synapse; occurs in hippocampal formation) PMID:18984164; IMP (occurs in glutamatergic synapse; occurs in hippocampal formation) PMID:18984164
- Nf1 (neurofibromin 1): involved in, EXP (occurs in glutamatergic synapse; occurs in hippocampal formation) PMID:24431436; IDA (occurs in glutamatergic synapse; occurs in hippocampal formation) PMID:24431436; IMP (occurs in glutamatergic synapse; occurs in hippocampal formation) PMID:24431436
- Ank3 (ankyrin 3): involved in, IDA (occurs in glutamatergic synapse; occurs in cerebral cortex) PMID:25374361; IMP (occurs in glutamatergic synapse; occurs in cerebral cortex) PMID:25374361
- Mrtfa (myocardin related transcription factor A): involved in, IDA (occurs in glutamatergic synapse; occurs in cerebral cortex) PMID:29335431; IDA (occurs in glutamatergic synapse; occurs in hippocampal formation) PMID:29335431; IMP (occurs in glutamatergic synapse; occurs in cerebral cortex) PMID:29335431; IMP (occurs in glutamatergic synapse; occurs in hippocampal formation) PMID:29335431
- Mrtfb (myocardin related transcription factor B): involved in, IDA (occurs in glutamatergic synapse; occurs in cerebral cortex) PMID:29335431; IDA (occurs in glutamatergic synapse; occurs in hippocampal formation) PMID:29335431; IMP (occurs in glutamatergic synapse; occurs in cerebral cortex) PMID:29335431; IMP (occurs in glutamatergic synapse; occurs in hippocampal formation) PMID:29335431
- Rhob (ras homolog family member B): involved in, IEA
- Cdc42 (cell division cycle 42): involved in, IDA (occurs in Schaffer collateral - CA1 synapse) PMID:21423166; IDA (occurs in hippocampal formation) PMID:21423166; IMP (occurs in Schaffer collateral - CA1 synapse) PMID:21423166; IMP (occurs in hippocampal formation) PMID:21423166
- Agap1 (ArfGAP with GTPase domain, ankyrin repeat and PH domain 1): involved in, IDA PMID:27713690; IMP PMID:27713690
- Cd44 (CD44 molecule): involved in, EXP (occurs in glutamatergic synapse; occurs in hippocampal formation) PMID:27798233; IDA (occurs in glutamatergic synapse; occurs in hippocampal formation) PMID:27798233; IMP (occurs in glutamatergic synapse; occurs in hippocampal formation) PMID:27798233
- Chmp2b (charged multivesicular body protein 2B): involved in, IDA (occurs in glutamatergic synapse; occurs in hippocampal formation) PMID:25698751; IMP (occurs in glutamatergic synapse; occurs in hippocampal formation) PMID:25698751
- Strn4 (striatin 4): involved in, IDA (occurs in glutamatergic synapse; occurs in hippocampal formation) PMID:28442576; IMP (occurs in glutamatergic synapse; occurs in hippocampal formation) PMID:28442576
- Phactr1 (phosphatase and actin regulator 1): involved in, IDA (occurs in glutamatergic synapse; occurs in hippocampal formation) PMID:32975518; IMP (occurs in glutamatergic synapse; occurs in hippocampal formation) PMID:32975518
- Strn (striatin): involved in, IDA (occurs in striatum) PMID:29802198; IMP (occurs in striatum) PMID:29802198

Genes annotated directly: involved in, ISO (5):
- Egln1 (egl-9 family hypoxia-inducible factor 1)
- Camkv (CaM kinase-like vesicle-associated)
- Pdxp (pyridoxal phosphatase)
- Rapgef2 (Rap guanine nucleotide exchange factor 2)
- Rhoa (ras homolog family member A)

Further genes annotated to more specific terms (14):
- Amot (angiomotin)
- Baiap2 (BAR/IMD domain containing adaptor protein 2)
- Cap2 (cyclase associated actin cytoskeleton regulatory protein 2)
- Cttnbp2 (cortactin binding protein 2)
- Cyfip1 (cytoplasmic FMR1 interacting protein 1)
- Dip2a (Dip2 acetate--CoA ligase A)
- Itsn1 (intersectin 1)
- Kalrn (kalirin, RhoGEF kinase)
- Limk1 (LIM domain kinase 1)
- Marcks (myristoylated alanine rich protein kinase C substrate)
- Myh10 (myosin heavy chain 10)
- Prmt8 (protein arginine methyltransferase 8)
- Ptk2 (protein tyrosine kinase 2)
- Tiam1 (TIAM Rac1 associated GEF 1)
